Organism: Homo sapiens
Source: Harmonizome dataset GO Biological Process Annotations
Set type: biological process
Association: gene-biological process associations from curated gene annotations
Measurement: association by literature curation

Genes (64):
ANGPT1, APC2, APOD, AXIN2, BARD1, BMP7, C1QTNF3, CABP1, CCDC22, CD36, CDK5, CHP1, CYLD, DAB2IP, DACT3, DYRK2, EMD, FAF1, FAM89B, FBXW11, FZD1, G3BP2, GAS6, GSK3B, IL10,
LITAF, MAPK7, MDFI, MDFIC, MTOR, MXI1, NF1, NFKBIA, NFKBIE, NFKBIL1, NLRP3, NUP153, PARK7, PARP10, PBLD, PDE2A, PKD1, PKD2, PKIA, PKIG, PPM1A, PPM1B, PSMD10, RAB23, RANGAP1,
SFRP5, SNAI2, SOX4, SP100, SRI, SUFU, TACC3, TBC1D10C, THRA, TONSL, TPR, TXN, UACA, WWTR1

Gene set: negative regulation of nucleocytoplasmic transport
Any process that stops, prevents, or reduces the frequency, rate or extent of the directed movement of substances between the cytoplasm and the nucleus. (Gene Ontology, GO_0046823)
Link: http://amigo.geneontology.org/amigo/term/GO:0046823
